AT1G19000 binding targets (part 1 of 2)
Arabidopsis thaliana, Plant Cistrome DAP-seq (O'Malley et al. 2016)

Family: MYBrelated
Product: Homeodomain-like superfamily protein
GEO sample: GSM1925502
Assay: DAP-seq on PCR-amplified, unmethylated leaf genomic DNA
Peaks: 17131
Target rule: peak summit from 1,000 bp upstream to 200 bp downstream of the gene start

Genes with a peak near their start (5032):
2-Cys Prx B, 3BETAHSD/D1, A/N-InvD, AAC2, AAE1, AAE14, AAE2, AAE5, AAE7, AAP8, AAPT1, AARE, AAT1, AATP1, ABA1, ABAP1, ABCB13, ABCB14, ABCB2, ABCC1, ABCE3, ABCF1, ABCG17, ABCG18, ABCG30,
ABCG32, ABCG39, ABCG42, ABCG43, ABCG8, ABCG9, ABCI17, ABF1, ABF2, ABF4, ABIL1, ABP1, ABS2, ACA5, ACA7, ACAT2, ACD11, ACDO1, ACHT4, ACHT5, ACL5, ACO3, ACP4, ACR10, ACR9,
ACS4, ACS6, ACT9, ACX1, ACX2, ACX3, ACX4, ACX5, ACYB-2, ADA2B, ADCL, ADF10, ADF2, ADG1, ADNT1, ADS1, ADT2, ADT5, AFB2, AFB4, AFB5, AFR, AGL19, AGL20, AGL23,
AGL30, AGL31, AGL38, AGL41, AGL61, AGL82, AGL85, AGL86, AGL95, AGP16, AGP21, AGP9, AHL19, AIG1, AIL7, AIR9, AIRP2, AK-HSDH II, AK-LYS1, AKINBETA1, AKR2, AKR4C10, AL4, ALA1, ALAAT2,
ALATS, ALB1, ALB3, ALD1, ALDH2B7, ALDH6B2, ALN, ALPHA DOX2, ALY3, AMY3, AN, ANK, ANK6, ANN5, ANNAT7, ANX1, AO1, AOC2, AOR, AP3, APA1, APC11, APC6, APE2, APG10,
APG7, APG8A, APK, APK4, APM1, APO1, APO2, APS1, APS4, APT1, APT2, APX5, AQI, AR781, ARA1, ARAB-1, ARGAH1, ARI16, ARI8, ARL, ARLA1C, ARP9, ARR3, ARR4, ARR9,
ArRABA1h, ASD1, ASE3, ASG3, ASIL1, ASN1, ASP4, AT-HSFA5, AT-HSFB2B, AT1G01170, AT1G01180, AT1G01225, AT1G01230, AT1G01240, AT1G01250, AT1G01490, AT1G01540, AT1G01880, AT1G01890, AT1G01970, AT1G02210, AT1G02305, AT1G02360, AT1G02370, AT1G02380,
AT1G02420, AT1G02540, AT1G02550, AT1G02575, AT1G02610, AT1G02620, AT1G02660, AT1G02670, AT1G02760, AT1G02890, AT1G02952, AT1G03100, AT1G03103, AT1G03150, AT1G03220, AT1G03230, AT1G03280, AT1G03320, AT1G03610, AT1G03687, AT1G03710, AT1G03720, AT1G03730, AT1G03920, AT1G04210,
AT1G04360, AT1G04470, AT1G04480, AT1G04555, AT1G04684, AT1G04778, AT1G04830, AT1G04890, AT1G04900, AT1G05085, AT1G05140, AT1G05291, AT1G05310, AT1G05450, AT1G05510, AT1G05540, AT1G05550, AT1G05562, AT1G05770, AT1G05780, AT1G05785, AT1G05790, AT1G05870, AT1G05990, AT1G06050,
AT1G06148, AT1G06210, AT1G06265, AT1G06360, AT1G06420, AT1G06440, AT1G06450, AT1G06580, AT1G06630, AT1G06645, AT1G06700, AT1G06925, AT1G06930, AT1G07040, AT1G07100, AT1G07119, AT1G07135, AT1G07210, AT1G07220, AT1G07310, AT1G07590, AT1G07700, AT1G07750, AT1G07860, AT1G07930,
AT1G07985, AT1G08005, AT1G08180, AT1G08350, AT1G08580, AT1G08950, AT1G09130, AT1G09157, AT1G09260, AT1G09330, AT1G09400, AT1G09460, AT1G09500, AT1G09680, AT1G09730, AT1G09750, AT1G09890, AT1G09900, AT1G10000, AT1G10150, AT1G10340, AT1G10380, AT1G10586, AT1G10610, AT1G10640,
AT1G10657, AT1G10660, AT1G10740, AT1G10747, AT1G10770, AT1G10980, AT1G11090, AT1G11100, AT1G11110, AT1G11125, AT1G11230, AT1G11300, AT1G11370, AT1G11380, AT1G11572, AT1G11700, AT1G11915, AT1G11920, AT1G11925, AT1G12030, AT1G12190, AT1G12250, AT1G12310, AT1G12320, AT1G12440,
AT1G12451, AT1G12460, AT1G12470, AT1G12530, AT1G12800, AT1G12805, AT1G12810, AT1G12960, AT1G13000, AT1G13010, AT1G13340, AT1G13448, AT1G13460, AT1G13480, AT1G13485, AT1G13530, AT1G13605, AT1G13609, AT1G13650, AT1G13670, AT1G13680, AT1G13720, AT1G13810, AT1G14200, AT1G14205,
AT1G14210, AT1G14225, AT1G14260, AT1G14270, AT1G14315, AT1G14345, AT1G14518, AT1G14686, AT1G14755, AT1G14930, AT1G14940, AT1G14950, AT1G15002, AT1G15010, AT1G15015, AT1G15045, AT1G15290, AT1G15330, AT1G15470, AT1G15610, AT1G15650, AT1G15800, AT1G15810, AT1G15830, AT1G15890,
AT1G16040, AT1G16080, AT1G16260, AT1G16270, AT1G16290, AT1G16310, AT1G16350, AT1G16450, AT1G16489, AT1G16790, AT1G16840, AT1G17030, AT1G17147, AT1G17160, AT1G17345, AT1G17400, AT1G17410, AT1G17450, AT1G17610, AT1G17820, AT1G17850, AT1G17860, AT1G18060, AT1G18090, AT1G18382,
AT1G18485, AT1G18720, AT1G18780, AT1G18830, AT1G18990, AT1G19060, AT1G19070, AT1G19160, AT1G19170, AT1G19200, AT1G19373, AT1G19397, AT1G19660, AT1G19680, AT1G19720, AT1G19835, AT1G20030, AT1G20132, AT1G20220, AT1G20300, AT1G20360, AT1G20490, AT1G20680, AT1G20691, AT1G20800,
AT1G20810, AT1G20880, AT1G20967, AT1G20970, AT1G21010, AT1G21380, AT1G21500, AT1G21550, AT1G21560, AT1G21610, AT1G21695, AT1G21770, AT1G21780, AT1G21830, AT1G21835, AT1G21920, AT1G22065, AT1G22067, AT1G22110, AT1G22120, AT1G22270, AT1G22440, AT1G22510, AT1G22630, AT1G22651,
AT1G22680, AT1G22690, AT1G22700, AT1G23050, AT1G23149, AT1G23150, AT1G23160, AT1G23170, AT1G23200, AT1G23230, AT1G23250, AT1G23350, AT1G23390, AT1G23650, AT1G23670, AT1G23690, AT1G23810, AT1G23980, AT1G24030, AT1G24040, AT1G24050, AT1G24130, AT1G24140, AT1G24145, AT1G24250,
AT1G24256, AT1G24270, AT1G24300, AT1G24320, AT1G24420, AT1G24440, AT1G24480, AT1G25230, AT1G25460, AT1G25500, AT1G26160, AT1G26220, AT1G26235, AT1G26370, AT1G26410, AT1G26470, AT1G26520, AT1G26580, AT1G26620, AT1G26650, AT1G26680, AT1G26762, AT1G26771, AT1G26773, AT1G26796,
AT1G26800, AT1G26815, AT1G26900, AT1G26916, AT1G26930, AT1G27050, AT1G27100, AT1G27110, AT1G27270, AT1G27290, AT1G27300, AT1G27660, AT1G27930, AT1G27990, AT1G28040, AT1G28090, AT1G28100, AT1G28135, AT1G28180, AT1G28260, AT1G28306, AT1G28307, AT1G28327, AT1G28400, AT1G28770,
AT1G28780, AT1G28815, AT1G28850, AT1G28920, AT1G29070, AT1G29100, AT1G29120, AT1G29160, AT1G29220, AT1G29250, AT1G29480, AT1G29600, AT1G29640, AT1G29730, AT1G29740, AT1G29965, AT1G30070, AT1G30475, AT1G30515, AT1G30660, AT1G30670, AT1G30720, AT1G30730, AT1G30750, AT1G30790,
AT1G30820, AT1G30830, AT1G30845, AT1G30910, AT1G30925, AT1G31240, AT1G31270, AT1G31335, AT1G31490, AT1G31660, AT1G31760, AT1G31835, AT1G31990, AT1G32030, AT1G32090, AT1G32160, AT1G32172, AT1G32280, AT1G32375, AT1G32610, AT1G32630, AT1G32650, AT1G32660, AT1G32670, AT1G32910,
AT1G32970, AT1G32980, AT1G33050, AT1G33080, AT1G33100, AT1G33265, AT1G33290, AT1G33420, AT1G33475, AT1G33480, AT1G33600, AT1G33700, AT1G33780, AT1G33810, AT1G33880, AT1G34047, AT1G34070, AT1G34150, AT1G34200, AT1G34300, AT1G34315, AT1G34340, AT1G34380, AT1G34500, AT1G34770,
AT1G35150, AT1G35170, AT1G35180, AT1G35190, AT1G35430, AT1G35560, AT1G35614, AT1G35710, AT1G35780, AT1G35880, AT1G36350, AT1G36920, AT1G36922, AT1G36970, AT1G36992, AT1G37162, AT1G42960, AT1G42980, AT1G43040, AT1G43145, AT1G43171, AT1G43665, AT1G44094, AT1G44180, AT1G44760,
AT1G44830, AT1G44835, AT1G44940, AT1G44990, AT1G45000, AT1G45163, AT1G45230, AT1G45234, AT1G45243, AT1G45545, AT1G47280, AT1G47380, AT1G47495, AT1G47497, AT1G47730, AT1G47740, AT1G47830, AT1G48090, AT1G48170, AT1G48200, AT1G48325, AT1G48490, AT1G48598, AT1G48780, AT1G48990,
AT1G49010, AT1G49100, AT1G49110, AT1G49180, AT1G49260, AT1G49290, AT1G49450, AT1G49460, AT1G49570, AT1G49650, AT1G49730, AT1G49920, AT1G49930, AT1G49975, AT1G49980, AT1G50000, AT1G50040, AT1G50050, AT1G50270, AT1G50410, AT1G50470, AT1G50575, AT1G50659, AT1G50890, AT1G50930,
AT1G51040, AT1G51120, AT1G51130, AT1G51230, AT1G51250, AT1G51400, AT1G51430, AT1G51480, AT1G51560, AT1G51650, AT1G52070, AT1G52100, AT1G52155, AT1G52190, AT1G52220, AT1G52342, AT1G52390, AT1G52530, AT1G52630, AT1G52710, AT1G52720, AT1G52780, AT1G52810, AT1G52820, AT1G52857,
AT1G52950, AT1G52990, AT1G53010, AT1G53060, AT1G53163, AT1G53190, AT1G53200, AT1G53210, AT1G53360, AT1G53420, AT1G53530, AT1G53550, AT1G53610, AT1G53633, AT1G53760, AT1G53790, AT1G53815, AT1G53820, AT1G54050, AT1G54260, AT1G54410, AT1G54420, AT1G54500, AT1G54590, AT1G54610,
AT1G54670, AT1G54680, AT1G54775, AT1G54850, AT1G55040, AT1G55152, AT1G55170, AT1G55175, AT1G55220, AT1G55230, AT1G55240, AT1G55260, AT1G55475, AT1G55680, AT1G55805, AT1G55960, AT1G55980, AT1G56040, AT1G56050, AT1G56080, AT1G56220, AT1G56270, AT1G56345, AT1G56350, AT1G56418,
AT1G56500, AT1G56690, AT1G56700, AT1G56710, AT1G57550, AT1G57600, AT1G57775, AT1G57850, AT1G58170, AT1G58245, AT1G59535, AT1G59800, AT1G59880, AT1G59920, AT1G60000, AT1G60070, AT1G60080, AT1G60160, AT1G60410, AT1G60590, AT1G60913, AT1G61060, AT1G61065, AT1G61460, AT1G61590,
AT1G61667, AT1G61760, AT1G61860, AT1G61930, AT1G61970, AT1G61980, AT1G62010, AT1G62030, AT1G62070, AT1G62210, AT1G62290, AT1G62320, AT1G62410, AT1G62422, AT1G62510, AT1G62780, AT1G63010, AT1G63105, AT1G63210, AT1G63295, AT1G63340, AT1G63522, AT1G63530, AT1G63550, AT1G63560,
AT1G63570, AT1G63590, AT1G63600, AT1G63610, AT1G63770, AT1G63790, AT1G63860, AT1G64190, AT1G64260, AT1G64320, AT1G64360, AT1G64490, AT1G64510, AT1G64561, AT1G64572, AT1G64580, AT1G64610, AT1G64628, AT1G64870, AT1G65200, AT1G65210, AT1G65230, AT1G65270, AT1G65342, AT1G65490,
AT1G65541, AT1G65570, AT1G65870, AT1G65900, AT1G65907, AT1G65990, AT1G66000, AT1G66060, AT1G66235, AT1G66300, AT1G66310, AT1G66320, AT1G66460, AT1G66790, AT1G66810, AT1G66890, AT1G67350, AT1G67400, AT1G67450, AT1G67455, AT1G67480, AT1G67510, AT1G67590, AT1G67680, AT1G67700,
AT1G67820, AT1G67865, AT1G67900, AT1G67910, AT1G67930, AT1G68140, AT1G68250, AT1G68400, AT1G68490, AT1G68568, AT1G68580, AT1G68585, AT1G68845, AT1G69000, AT1G69020, AT1G69030, AT1G69090, AT1G69100, AT1G69160, AT1G69190, AT1G69400, AT1G69485, AT1G69510, AT1G69630, AT1G69680,
AT1G69790, AT1G69860, AT1G69890, AT1G70020, AT1G70030, AT1G70050, AT1G70130, AT1G70160, AT1G70190, AT1G70270, AT1G70420, AT1G70680, AT1G70770, AT1G70820, AT1G70860, AT1G70880, AT1G70944, AT1G70949, AT1G71080, AT1G71090, AT1G71250, AT1G71450, AT1G71850, AT1G71866, AT1G71970,
AT1G72060, AT1G72070, AT1G72200, AT1G72430, AT1G72570, AT1G72640, AT1G72645, AT1G72820, AT1G73200, AT1G73230, AT1G73480, AT1G73510, AT1G73710, AT1G73750, AT1G73920, AT1G73940, AT1G74070, AT1G74250, AT1G74370, AT1G74470, AT1G74490, AT1G74570, AT1G74580, AT1G74830, AT1G74840,
AT1G74929, AT1G75090, AT1G75140, AT1G75180, AT1G75190, AT1G75260, AT1G75340, AT1G75360, AT1G75460, AT1G75510, AT1G75550, AT1G75590, AT1G75600, AT1G75640, AT1G75650, AT1G75960, AT1G76140, AT1G76185, AT1G76210, AT1G76290, AT1G76380, AT1G76530, AT1G76600, AT1G76720, AT1G76980,
AT1G77020, AT1G77040, AT1G77122, AT1G77145, AT1G77220, AT1G77330, AT1G77480, AT1G77525, AT1G77530, AT1G77700, AT1G77885, AT1G77932, AT1G78010, AT1G78030, AT1G78060, AT1G78170, AT1G78180, AT1G78310, AT1G78450, AT1G78470, At1g78690p, AT1G78740, AT1G78750, AT1G78760, AT1G78820,
AT1G78830, AT1G78850, AT1G78860, AT1G78865, AT1G78880, AT1G78882, AT1G78890, AT1G79060, AT1G79130, AT1G79150, AT1G79240, AT1G79529, AT1G79640, AT1G80130, AT1G80140, AT1G80150, AT1G80200, AT1G80400, AT1G80440, AT1G80630, AT1G80640, AT1G80780, AT1G80870, AT1G80890, AT1G80950,
AT1G80960, AT1G80970, AT2G01010, AT2G01023, AT2G01300, AT2G01330, AT2G01560, AT2G01720, AT2G01755, AT2G01810, AT2G02290, AT2G02400, AT2G02410, AT2G02490, AT2G02520, AT2G02590, AT2G02840, AT2G02960, AT2G02970, AT2G03200, AT2G03280, AT2G03290, AT2G03310, AT2G03320, AT2G03460,
AT2G03550, AT2G03630, AT2G03750, AT2G03933, AT2G04090, AT2G04190, AT2G04220, AT2G04280, AT2G04360, AT2G04440, AT2G04540, AT2G04790, AT2G04830, AT2G04900, AT2G04910, AT2G05160, AT2G05310, AT2G05320, AT2G05330, AT2G05510, AT2G05540, AT2G05645, AT2G05720, AT2G05970, AT2G06002,
AT2G06090, AT2G06166, AT2G06906, AT2G07140, AT2G07170, AT2G07200, AT2G07240, AT2G07290, AT2G09388, AT2G09838, AT2G10920, AT2G10921, AT2G10965, AT2G10975, AT2G11200, AT2G11522, AT2G11778, AT2G11851, AT2G12405, AT2G12875, AT2G13547, AT2G13690, AT2G14045, AT2G14095, AT2G14290,
AT2G14700, AT2G14760, AT2G15029, AT2G15128, AT2G15240, AT2G15340, AT2G15360, AT2G15560, AT2G15610, AT2G15695, AT2G15740, AT2G15770, AT2G15880, AT2G15910, AT2G15950, AT2G15960, AT2G16015, AT2G16050, AT2G16190, AT2G16250, AT2G16380, AT2G16586, AT2G16620, AT2G16955, AT2G16960,
AT2G16980, AT2G17033, AT2G17043, AT2G17340, AT2G17410, AT2G17630, AT2G17830, AT2G17880, AT2G18180, AT2G18490, AT2G18540, AT2G18670, AT2G18750, AT2G18810, AT2G18840, AT2G18940, AT2G18980, AT2G19180, AT2G19340, AT2G19350, AT2G19730, AT2G19740, AT2G19750, AT2G19780, AT2G19790,
AT2G19890, AT2G20170, AT2G20350, AT2G20362, AT2G20515, AT2G20595, AT2G20597, AT2G20616, AT2G20618, AT2G20625, AT2G20670, AT2G20720, AT2G20921, AT2G21010, AT2G21110, AT2G21180, AT2G21185, AT2G21187, AT2G21210, AT2G21235, AT2G21250, AT2G21350, AT2G21380, AT2G21440, AT2G21690,
AT2G22030, AT2G22110, AT2G22120, AT2G22145, AT2G22280, AT2G22482, AT2G22580, AT2G22650, AT2G22660, AT2G22821, AT2G22941, AT2G22955, AT2G23020, AT2G23067, AT2G23090, AT2G23093, AT2G23100, AT2G23110, AT2G23118, AT2G23160, AT2G23360, AT2G23390, AT2G23440, AT2G23890, AT2G23970,
AT2G24240, AT2G24395, AT2G24530, AT2G24545, AT2G24550, AT2G24560, AT2G24681, AT2G24696, AT2G24830, AT2G24834, AT2G25220, AT2G25305, AT2G25330, AT2G25400, AT2G25410, AT2G25500, AT2G25510, AT2G25590, AT2G25640, AT2G25670, AT2G25780, AT2G25830, AT2G25890, AT2G25964, AT2G26030,
AT2G26200, AT2G26360, AT2G26500, AT2G26610, AT2G26690, AT2G26692, AT2G26695, AT2G26790, AT2G26800, AT2G27160, AT2G27229, AT2G27285, AT2G27330, AT2G27535, AT2G27730, AT2G27740, AT2G27770, AT2G27780, AT2G27950, AT2G28030, AT2G28080, AT2G28105, AT2G28220, AT2G28330, AT2G28426,
AT2G28590, AT2G28600, AT2G28671, AT2G28680, AT2G28720, AT2G28755, AT2G28790, AT2G28870, AT2G28960, AT2G28970, AT2G28990, AT2G29065, AT2G29220, AT2G29263, AT2G29290, AT2G29300, AT2G29310, AT2G29340, AT2G29590, AT2G29880, AT2G29970, AT2G29995, AT2G30050, AT2G30180, AT2G30230,
AT2G30460, AT2G30530, AT2G30600, AT2G30615, AT2G30620, AT2G30700, AT2G30740, AT2G30990, AT2G31005, AT2G31018, AT2G31035, AT2G31090, AT2G31141, AT2G31150, AT2G31218, AT2G31220, AT2G31271, AT2G31410, AT2G31550, AT2G31560, AT2G31725, AT2G31740, AT2G31790, AT2G31820, AT2G31940,
AT2G31990, AT2G32020, AT2G32150, AT2G32170, AT2G32179, AT2G32275, AT2G32280, AT2G32360, AT2G32470, AT2G32500, AT2G32520, AT2G32550, AT2G32580, AT2G32640, AT2G32650, AT2G32820, AT2G32840, AT2G33051, AT2G33160, AT2G33255, AT2G33430, AT2G33630, AT2G33640, AT2G33830, AT2G33930,
AT2G33940, AT2G33950, AT2G34000, AT2G34040, AT2G34140, AT2G34160, AT2G34185, AT2G34315, AT2G34340, AT2G34580, AT2G34610, AT2G34620, AT2G34810, AT2G34840, AT2G35070, AT2G35080, AT2G35090, AT2G35140, AT2G35170, AT2G35390, AT2G35410, AT2G35680, AT2G35730, AT2G35795, AT2G35850,
AT2G36170, AT2G36240, AT2G36320, AT2G36470, AT2G36500, AT2G36560, AT2G36600, AT2G36770, AT2G36835, AT2G36860, AT2G36885, AT2G36916, AT2G36920, AT2G36970, AT2G36980, AT2G37000, AT2G37020, AT2G37035, AT2G37130, AT2G37140, AT2G37150, AT2G37160, AT2G37370, AT2G37470, AT2G37478,
AT2G37480, AT2G37580, AT2G37750, AT2G37820, AT2G37840, AT2G37900, AT2G37950, AT2G37960, AT2G37990, AT2G38250, AT2G38350, AT2G38410, AT2G38420, AT2G38450, AT2G38510, AT2G38600, AT2G38690, AT2G38790, AT2G38820, AT2G38840, AT2G38870, AT2G38950, AT2G39000, AT2G39170, AT2G39210,
AT2G39410, AT2G39520, AT2G39560, AT2G39580, AT2G40004, AT2G40008, AT2G40110, AT2G40240, AT2G40316, AT2G40500, AT2G40560, AT2G40570, AT2G40815, AT2G40820, AT2G40910, AT2G40935, AT2G40995, AT2G41120, AT2G41130, AT2G41178, AT2G41250, AT2G41410, AT2G41600, AT2G41610, AT2G41730,
AT2G41790, AT2G41810, AT2G41840, AT2G41970, AT2G42100, AT2G42150, AT2G42170, AT2G42180, AT2G42190, AT2G42360, AT2G42470, AT2G42640, AT2G42720, AT2G42835, AT2G42900, AT2G42955, AT2G43030, AT2G43261, AT2G43270, AT2G43320, AT2G43440, AT2G43470, AT2G43500, AT2G43740, AT2G43760,
AT2G43850, AT2G43860, AT2G43880, AT2G44000, AT2G44120, AT2G44380, AT2G44430, AT2G44525, AT2G44600, AT2G44730, AT2G44735, AT2G44798, AT2G44820, AT2G44860, AT2G44870, AT2G44920, AT2G45020, AT2G45180, AT2G45610, AT2G45670, AT2G45710, AT2G46160, AT2G46192, AT2G46220, AT2G46375,
AT2G46550, AT2G46910, AT2G46995, AT2G47120, AT2G47320, AT2G47330, AT2G47340, AT2G47440, AT2G47550, AT2G47670, AT2G48030, AT2G48075, AT2G48090, AT2G48100, AT3G01190, AT3G01202, AT3G01311, AT3G01313, AT3G01316, AT3G01326, AT3G01360, AT3G01660, AT3G01690, AT3G01750, AT3G01960,
AT3G02280, AT3G02290, AT3G02370, AT3G02430, AT3G02490, AT3G02555, AT3G02560, AT3G02640, AT3G02645, AT3G02650, AT3G02760, AT3G03000, AT3G03040, AT3G03150, AT3G03230, AT3G03240, AT3G03890, AT3G03990, AT3G04000, AT3G04184, AT3G04220, AT3G04270, AT3G04525, AT3G04560, AT3G04590,
AT3G04600, AT3G04700, AT3G04721, AT3G04854, AT3G05100, AT3G05150, AT3G05500, AT3G05620, AT3G05625, AT3G05727, AT3G05730, AT3G05755, AT3G05860, AT3G05900, AT3G05910, AT3G05950, AT3G05975, AT3G06070, AT3G06240, AT3G06320, AT3G06390, AT3G06520, AT3G06530, AT3G06600, AT3G06640,
AT3G06690, AT3G06780, AT3G06840, AT3G06868, AT3G07030, AT3G07070, AT3G07200, AT3G07260, AT3G07273, AT3G07290, AT3G07310, AT3G07340, AT3G07400, AT3G07440, AT3G07540, AT3G07620, AT3G07660, AT3G07670, AT3G07750, AT3G08520, AT3G08740, AT3G08890, AT3G08990, AT3G09020, AT3G09032,
AT3G09035, AT3G09470, AT3G09480, AT3G09490, AT3G09580, AT3G09585, AT3G09590, AT3G09800, AT3G09850, AT3G09863, AT3G09990, AT3G10035, AT3G10180, AT3G10190, AT3G10200, AT3G10240, AT3G10310, AT3G10330, AT3G10350, AT3G10405, AT3G10430, AT3G10815, AT3G10820, AT3G10860, AT3G10910,
AT3G10912, AT3G11420, AT3G11460, AT3G11490, AT3G11580, AT3G11690, AT3G11773, AT3G11780, AT3G11800, AT3G11870, AT3G12130, AT3G12290, AT3G12345, AT3G12350, AT3G12420, AT3G12460, AT3G12775, AT3G12830, AT3G12930, AT3G12950, AT3G12965, AT3G13040, AT3G13061, AT3G13062, AT3G13120,
AT3G13130, AT3G13140, AT3G13229, AT3G13350, AT3G13430, AT3G13433, AT3G13435, AT3G13437, AT3G13662, AT3G13672, AT3G13677, AT3G13700, AT3G13760, AT3G13800, AT3G13990, AT3G14120, AT3G14140, AT3G14240, AT3G14410, AT3G14430, AT3G14595, AT3G14910, AT3G14960, AT3G14981, AT3G15115,
AT3G15130, AT3G15200, AT3G15220, AT3G15240, AT3G15290, AT3G15300, AT3G15351, AT3G15356, AT3G15358, AT3G15440, AT3G15450, AT3G15530, AT3G15570, AT3G15585, AT3G15630, AT3G15690, AT3G15770, AT3G15920, AT3G15960, AT3G16120, AT3G16220, AT3G16310, AT3G16750, AT3G16760, AT3G16990,
AT3G17070, AT3G17370, AT3G17380, AT3G17570, AT3G17580, AT3G17620, AT3G17626, AT3G17712, AT3G17770, AT3G17780, AT3G17800, AT3G17845, AT3G17998, AT3G18170, AT3G18282, AT3G18350, AT3G18410, AT3G18420, AT3G18430, AT3G18450, AT3G18840, AT3G19030, AT3G19035, AT3G19200, AT3G19230,
AT3G19235, AT3G19240, AT3G19360, AT3G19470, AT3G19515, AT3G19520, AT3G19540, AT3G19610, AT3G19615, AT3G19660, AT3G19663, AT3G19790, AT3G19800, AT3G19880, AT3G19890, AT3G19900, AT3G19920, AT3G20015, AT3G20230, AT3G20260, AT3G20280, AT3G20380, AT3G20390, AT3G20395, AT3G20530,
AT3G20555, AT3G20557, AT3G20610, AT3G20650, AT3G20655, AT3G20680, AT3G20760, AT3G20820, AT3G20898, AT3G21380, AT3G21390, AT3G21410, AT3G21460, AT3G21465, AT3G21650, AT3G21950, AT3G21960, AT3G22100, AT3G22150, AT3G22210, AT3G22230, AT3G22421, AT3G22430, AT3G22436, AT3G22450,
AT3G22550, AT3G22570, AT3G22968, AT3G22970, AT3G23080, AT3G23090, AT3G23180, AT3G23245, AT3G23255, AT3G23270, AT3G23310, AT3G23460, AT3G23480, AT3G23620, AT3G23650, AT3G23700, AT3G23750, AT3G23760, AT3G23770, AT3G23840, AT3G23850, AT3G23880, AT3G23910, AT3G23950, AT3G23955,
AT3G23970, AT3G24080, AT3G24093, AT3G24100, AT3G24110, AT3G24130, AT3G24230, AT3G24250, AT3G24420, AT3G24516, AT3G24518, AT3G24542, AT3G24610, AT3G24612, AT3G24690, AT3G24710, AT3G24715, AT3G24790, AT3G24870, AT3G25120, AT3G25130, AT3G25260, AT3G25460, AT3G25470, AT3G25510,
AT3G25597, AT3G25600, AT3G25640, AT3G25660, AT3G25790, AT3G25810, AT3G25910, AT3G25990, AT3G26020, AT3G26100, AT3G26380, AT3G26460, AT3G26560, AT3G26561, AT3G26610, AT3G26612, AT3G26720, AT3G26747, AT3G26750, AT3G26760, AT3G26855, AT3G26860, AT3G26890, AT3G26920, AT3G27140,
AT3G27180, AT3G27210, AT3G27410, AT3G27490, AT3G27550, AT3G27555, AT3G27800, AT3G27870, AT3G28040, AT3G28260, AT3G28330, AT3G28450, AT3G28480, AT3G28600, AT3G28710, AT3G28870, AT3G28956, AT3G28958, AT3G28980, AT3G28990, AT3G29050, AT3G29060, AT3G29240, AT3G29270, AT3G29330,
AT3G29410, AT3G29633, AT3G29639, AT3G29720, AT3G29800, AT3G30390, AT3G30768, AT3G30769, AT3G30770, AT3G30840, AT3G30845, AT3G31068, AT3G32030, AT3G32160, AT3G32180, AT3G32410, AT3G32920, AT3G32930, AT3G33528, AT3G33530, AT3G42380, AT3G42570, AT3G42780, AT3G42970, AT3G43170,
AT3G43240, AT3G43432, AT3G43490, AT3G43710, AT3G43750, AT3G43980, AT3G44120, AT3G44235, AT3G44700, AT3G44810, AT3G45110, AT3G45242, AT3G45252, AT3G45285, AT3G45310, AT3G45410, AT3G45420, AT3G45470, AT3G45570, AT3G45673, AT3G45990, AT3G46080, AT3G46240, AT3G46260, AT3G46270,
AT3G46300, AT3G46370, AT3G46400, AT3G46666, AT3G46700, AT3G46840, AT3G46930, AT3G46960, AT3G47070, AT3G47080, AT3G47160, AT3G47180, AT3G47210, AT3G47341, AT3G47490, AT3G47510, AT3G47800, AT3G47840, AT3G47910, AT3G47920, AT3G48020, AT3G48185, AT3G48200, AT3G48380, AT3G48390,
AT3G48410, AT3G48420, AT3G48550, AT3G48640, AT3G48710, AT3G48830, AT3G49070, AT3G49115, AT3G49160, AT3G49307, AT3G49320, AT3G49330, AT3G49450, AT3G49460, AT3G49610, AT3G49630, AT3G49640, AT3G49650, AT3G50150, AT3G50160, AT3G50190, AT3G50300, AT3G50320, AT3G50337, AT3G50350,
AT3G50620, AT3G50674, AT3G50695, AT3G50710, AT3G50720, AT3G50730, AT3G51050, AT3G51057, AT3G51075, AT3G51150, AT3G51171, AT3G51210, AT3G51230, AT3G51250, AT3G51320, AT3G51325, AT3G51660, AT3G51710, AT3G51930, AT3G52060, AT3G52070, AT3G52285, AT3G52350, AT3G52440, AT3G52480,
AT3G52565, AT3G52570, AT3G52680, AT3G52742, AT3G52941, AT3G52950, AT3G52960, AT3G53040, AT3G53080, AT3G53190, AT3G53320, AT3G53330, AT3G53365, AT3G53370, AT3G53380, AT3G53390, AT3G53550, AT3G53560, AT3G53668, AT3G53670, AT3G53770, AT3G53775, AT3G53810, AT3G53965, AT3G53970,
AT3G54150, AT3G54160, AT3G54210, AT3G54500, AT3G54510, AT3G54680, AT3G55020, AT3G55140, AT3G55190, AT3G55240, AT3G55430, AT3G55485, AT3G55550, AT3G55570, AT3G55573, AT3G55580, AT3G55840, AT3G55870, AT3G56230, AT3G56350, AT3G56360, AT3G56410, AT3G56480, AT3G56570, AT3G56580,
AT3G56610, AT3G56740, AT3G56880, AT3G56920, AT3G57110, AT3G57200, AT3G57220, AT3G57360, AT3G57580, AT3G57710, AT3G57720, AT3G57750, AT3G57760, AT3G57880, AT3G57950, AT3G57960, AT3G57970, AT3G58000, AT3G58030, AT3G58150, AT3G58180, AT3G58200, AT3G58240, AT3G58250, AT3G58260,
AT3G58270, AT3G58300, AT3G58320, AT3G58390, AT3G58440, AT3G58450, AT3G58550, AT3G58690, AT3G58700, AT3G58795, AT3G58820, AT3G58860, AT3G58920, AT3G58950, AT3G59040, AT3G59068, AT3G59110, AT3G59120, AT3G59180, AT3G59230, AT3G59300, AT3G59340, AT3G59350, AT3G59480, AT3G59490,
AT3G59580, AT3G59590, AT3G59620, AT3G59660, AT3G59670, AT3G59730, AT3G59765, AT3G59940, AT3G60070, AT3G60080, AT3G60210, AT3G60370, AT3G60410, AT3G60420, AT3G60520, AT3G60647, AT3G60670, AT3G60690, AT3G60710, AT3G60790, AT3G60850, AT3G60897, AT3G60910, AT3G61035, AT3G61100,
AT3G61105, AT3G61210, AT3G61260, AT3G61360, AT3G61370, AT3G61389, AT3G61390, AT3G61763, AT3G61900, AT3G61920, AT3G61950, AT3G62000, AT3G62010, AT3G62070, AT3G62080, AT3G62097, AT3G62280, AT3G62285, AT3G62310, AT3G62336, AT3G62400, AT3G62422, AT3G62528, AT3G62540, AT3G62550,
AT3G62570, AT3G62580, AT3G62930, AT3G62940, AT3G62950, AT3G63095, AT3G63210, AT3G63233, AT3G63380, AT3G63400, AT4G00200, AT4G00234, AT4G00238, AT4G00467, AT4G00600, AT4G00695, AT4G01000, AT4G01030, AT4G01040, AT4G01090, AT4G01130, AT4G01140, AT4G01310, AT4G01328, AT4G01330,
AT4G01335, AT4G01460, AT4G01516, AT4G01600, AT4G01880, AT4G01920, AT4G01930, AT4G01935, AT4G01960, AT4G02180, AT4G02210, AT4G02220, AT4G02300, AT4G02400, AT4G02410, AT4G02482, AT4G02630, AT4G02900, AT4G02930, AT4G03038, AT4G03113, AT4G03120, AT4G03260, AT4G03370, AT4G03590,
AT4G03728, AT4G03811, AT4G03827, AT4G03830, AT4G03965, AT4G04223, AT4G04340, AT4G04404, AT4G04790, AT4G04985, AT4G05070, AT4G05071, AT4G05080, AT4G05091, AT4G05220, AT4G05230, AT4G05250, AT4G05350, AT4G05360, AT4G05460, AT4G05490, AT4G05523, AT4G05590, AT4G05620, AT4G05631,
AT4G06583, AT4G06639, AT4G07515, AT4G07666, AT4G08097, AT4G08160, AT4G08270, AT4G08345, AT4G08360, AT4G08395, AT4G08460, AT4G08530, AT4G08593, AT4G08630, AT4G08640, AT4G08670, AT4G08691, AT4G08790, AT4G08949, AT4G09012, AT4G09040, AT4G09070, AT4G09120, AT4G09530, AT4G09560,
AT4G09587, AT4G09647, AT4G09649, AT4G09760, AT4G09770, AT4G09775, AT4G10080, AT4G10150, AT4G10160, AT4G10270, AT4G10290, AT4G10300, AT4G10370, AT4G10470, AT4G10500, AT4G10596, AT4G10603, AT4G10620, AT4G10750, AT4G10790, AT4G10890, AT4G10910, AT4G10950, AT4G11000, AT4G11030,
AT4G11180, AT4G11190, AT4G11290, AT4G11355, AT4G11393, AT4G11440, AT4G11810, AT4G11900, AT4G11910, AT4G11990, AT4G12090, AT4G12100, AT4G12382, AT4G12530, AT4G12590, AT4G12600, AT4G12650, AT4G12810, AT4G12840, AT4G12850, AT4G12870, AT4G12950, AT4G12980, AT4G13010, AT4G13100
